Organism: Mus musculus
Source: miEAA, GO Annotations indirect mature

microRNAs (7):
mmu-miR-1955-3p mmu-miR-758-3p mmu-miR-124-3p mmu-miR-122-5p mmu-miR-183-5p mmu-miR-3065-5p mmu-miR-129-5p

microRNA set: N-acylethanolamine metabolic process (GO:0070291)
